GO term: L-lysine biosynthetic process
Species: Candida albicans SC5314
Database: Gene Ontology annotations
Description: The chemical reactions and pathways resulting in the formation of L-lysine, 2,6-diaminohexanoic acid.
Identifier: GO:0009085
Synonyms: lysine anabolism; lysine biosynthesis; lysine formation; lysine synthesis
Parent terms: is a aspartate family amino acid biosynthetic process
Aspect: biological process
Evidence codes: IBA biological aspect of ancestor; IDA direct assay; IEA electronic annotation; IGI genetic interaction; IMP mutant phenotype

Genes annotated directly (10):
- ARO8 (bifunctional 2-aminoadipate transaminase/aromatic-amino-acid:2-oxoglutarate transaminase): acts upstream of or within, IMP PMID:29199101 | involved in, IBA
- ARO9 (aromatic-amino-acid:2-oxoglutarate transaminase): acts upstream of or within, IMP PMID:29199101 | involved in, IBA
- LYS1 (saccharopine dehydrogenase (NAD+, L-lysine-forming)): acts upstream of or within, IGI with SGD:S000001473 PMID:1429460; IGI with SGD:S000001473 PMID:7927784; IMP PMID:1429460; IDA PMID:16292576; 1 more | involved in, IBA
- LYS12 (homoisocitrate dehydrogenase): acts upstream of or within, IDA PMID:23107040; IEA | involved in, IBA
- LYS2 (L-aminoadipate-semialdehyde dehydrogenase): acts upstream of or within, IMP PMID:2050413; IMP PMID:10647122; IGI with SGD:S000000319 PMID:9560434; IGI with SGD:S000000319 PMID:3062368; 2 more | involved in, IBA
- LYS21 (homocitrate synthase): acts upstream of or within, IDA PMID:26363118 | involved in, IBA
- LYS22 (Lys22p): acts upstream of or within, IDA PMID:26363118; IEA | involved in, IBA
- LYS4 (homoaconitate hydratase): acts upstream of or within, IMP PMID:24898203; IEA
- LYS5 (holo-): involved in, IBA
- LYS9 (saccharopine dehydrogenase (NADP+, L-glutamate-forming)): acts upstream of or within, IEA | involved in, IBA
